Phenotype: metal resistance: decreased (cobalt(2+))
Species: Saccharomyces cerevisiae S288C
Database: Saccharomyces Genome Database phenotype annotations
Parent terms: is a metal resistance: decreased

Genes whose perturbation gives this phenotype (169):
- CYS4: null, classical genetics, low sensitivity to CoCl2 PMID:18394190; null, systematic mutation set PMID:21212869
- YGL218W: null, systematic mutation set PMID:21212869
- VMA13: null, classical genetics, medium sensitivity to CoCl2 PMID:18394190; null, systematic mutation set PMID:21212869
- MXR2: null, systematic mutation set PMID:21212869
- SPT20: null, systematic mutation set PMID:21212869
- CUE1: null, classical genetics, low sensitivity to CoCl2 PMID:18394190
- TUM1: null, systematic mutation set PMID:21212869
- PFK2 (6-phosphofructokinase subunit beta): null, classical genetics, low sensitivity to CoCl2 PMID:18394190
- ROX1: null, classical genetics, medium sensitivity to CoCl2 PMID:18394190
- VMA11: null, classical genetics, high sensitivity to CoCl2 PMID:18394190; null, systematic mutation set PMID:21212869
- YMR057C: null, systematic mutation set PMID:21212869
- VMA3: null, classical genetics, high sensitivity to CoCl2 PMID:18394190
- TPD3: null, systematic mutation set PMID:21212869
- YNL120C: null, systematic mutation set PMID:21212869
- BRO1: null, classical genetics, low sensitivity to CoCl2 PMID:18394190
- YML012C-A: null, systematic mutation set PMID:21212869
- VPS9: null, systematic mutation set PMID:21212869
- ICE2: null, systematic mutation set PMID:21212869
- KEX2: null, systematic mutation set PMID:21212869
- EOS1: null, classical genetics, medium sensitivity to CoCl2 PMID:18394190; null, systematic mutation set PMID:21212869
- STE11 (mitogen-activated protein kinase kinase kinase STE11): null, classical genetics, medium sensitivity to CoCl2 PMID:18394190
- YDJ1: null, classical genetics, low sensitivity to CoCl2 PMID:18394190
- SNF5: null, classical genetics, medium sensitivity to CoCl2 PMID:18394190
- VPS8: null, classical genetics, low sensitivity to CoCl2 PMID:18394190
- VPS34: null, systematic mutation set PMID:21212869
- POP2: null, classical genetics, medium sensitivity to CoCl2 PMID:18394190; null, systematic mutation set PMID:21212869
- VMA16: null, classical genetics, low sensitivity to CoCl2 PMID:18394190
- ERG24: null, classical genetics, high sensitivity to CoCl2 PMID:18394190
- VMA22: null, classical genetics, high sensitivity to CoCl2 PMID:18394190
- VAM7: null, classical genetics, low sensitivity to CoCl2 PMID:18394190
- YDR203W: null, systematic mutation set PMID:21212869
- NUP188 (Nup188p): null, classical genetics, low sensitivity to CoCl2 PMID:18394190
- PHO85: null, classical genetics, medium sensitivity to CoCl2 PMID:18394190
- VMA5: null, classical genetics, medium sensitivity to CoCl2 PMID:18394190; null, systematic mutation set PMID:21212869
- IRS4 (Irs4p): null, classical genetics, low sensitivity to CoCl2 PMID:18394190; null, systematic mutation set PMID:21212869
- VMA10: null, classical genetics, medium sensitivity to CoCl2 PMID:18394190
- DRS2 (aminophospholipid-translocating P4-type ATPase DRS2): null, classical genetics, medium sensitivity to CoCl2 PMID:18394190; null, systematic mutation set PMID:21212869
- TEF4: null, systematic mutation set PMID:21212869
- VPS53: null, systematic mutation set PMID:21212869
- COT1: null, classical genetics PMID:1508175
- VPS27: null, classical genetics, medium sensitivity to CoCl2 PMID:18394190; null, systematic mutation set PMID:21212869
- SWI3: null, classical genetics, medium sensitivity to CoCl2 PMID:18394190; null, systematic mutation set PMID:21212869
- MRE11: null, classical genetics, low sensitivity to CoCl2 PMID:18394190; null, systematic mutation set PMID:21212869
- VMA2: null, classical genetics, medium sensitivity to CoCl2 PMID:18394190
- VPS15: null, systematic mutation set PMID:21212869
- SAM37: null, classical genetics, low sensitivity to CoCl2 PMID:18394190; null, systematic mutation set PMID:21212869
- MUD1: null, classical genetics, low sensitivity to CoCl2 PMID:18394190
- SEC22: null, classical genetics, medium sensitivity to CoCl2 PMID:18394190
- RCY1: null, systematic mutation set PMID:21212869
- GAL11: null, classical genetics, low sensitivity to CoCl2 PMID:18394190
- SND2: null, systematic mutation set PMID:21212869
- YGL081W: null, systematic mutation set PMID:21212869
- CSF1: null, classical genetics, low sensitivity to CoCl2 PMID:18394190
- HFI1 (Hfi1p): null, classical genetics, high sensitivity to CoCl2 PMID:18394190
- CGI121: null, classical genetics, medium sensitivity to CoCl2 PMID:18394190
- VPH2: null, classical genetics, medium sensitivity to CoCl2 PMID:18394190
- OPT2: null, systematic mutation set PMID:21212869
- PEP5: null, classical genetics, medium sensitivity to CoCl2 PMID:18394190
- RPS27B: null, classical genetics, medium sensitivity to CoCl2 PMID:18394190
- CDC50: null, systematic mutation set PMID:21212869
- URE2: null, classical genetics, low sensitivity to CoCl2 PMID:18394190
- PEP3: null, classical genetics, medium sensitivity to CoCl2 PMID:18394190
- SHP1: null, classical genetics, low sensitivity to CoCl2 PMID:18394190
- VPS1: null, classical genetics, low sensitivity to CoCl2 PMID:18394190
- RAV2: null, systematic mutation set PMID:21212869
- NUP84: null, classical genetics, low sensitivity to CoCl2 PMID:18394190
- VMA7: null, classical genetics, high sensitivity to CoCl2 PMID:18394190
- ADK1: null, systematic mutation set PMID:21212869
- SPT7: null, classical genetics, medium sensitivity to CoCl2 PMID:18394190; null, systematic mutation set PMID:21212869
- VPS4: null, classical genetics, medium sensitivity to CoCl2 PMID:18394190; null, systematic mutation set PMID:21212869
- UBC7: null, classical genetics, low sensitivity to CoCl2 PMID:18394190; null, systematic mutation set PMID:21212869
- YDR269C: null, systematic mutation set PMID:21212869
- SOD1: null, classical genetics, high sensitivity to CoCl2 PMID:18394190; null, systematic mutation set PMID:21212869
- SAC1: null, systematic mutation set PMID:21212869
- MAC1 (Mac1p): null, classical genetics, medium sensitivity to CoCl2 PMID:18394190; null, systematic mutation set PMID:21212869
- MNN11: null, classical genetics, low sensitivity to CoCl2 PMID:18394190
- RPN4: null, classical genetics, medium sensitivity to CoCl2 PMID:18394190
- VPS16 (tethering complex subunit VPS16): null, classical genetics, medium sensitivity to CoCl2 PMID:18394190; null, systematic mutation set PMID:21212869
- YDR455C: null, systematic mutation set PMID:21212869
- CCR4: null, classical genetics, low sensitivity to CoCl2 PMID:18394190; null, systematic mutation set PMID:21212869
- VMA9: null, classical genetics, medium sensitivity to CoCl2 PMID:18394190
- MED2: null, classical genetics, medium sensitivity to CoCl2 PMID:18394190
- VMA6: null, classical genetics, medium sensitivity to CoCl2 PMID:18394190
- PKR1: null, classical genetics, medium sensitivity to CoCl2 PMID:18394190; null, systematic mutation set PMID:21212869
- FTR1: null, classical genetics, medium sensitivity to CoCl2 PMID:18394190; null, systematic mutation set PMID:21212869
- RHO4: null, systematic mutation set PMID:21212869
- RRN10: null, classical genetics, medium sensitivity to CoCl2 PMID:18394190
- RAV1: unspecified, classical genetics PMID:15090613; null, classical genetics, low sensitivity to CoCl2 PMID:18394190; null, systematic mutation set PMID:21212869
- YOL162W: null, systematic mutation set PMID:21212869
- BCK1: null, classical genetics, low sensitivity to CoCl2 PMID:18394190
- NUP170: null, classical genetics, medium sensitivity to CoCl2 PMID:18394190
- ANY1: null, classical genetics, low sensitivity to CoCl2 PMID:18394190
- AFT1: null, classical genetics, medium sensitivity to CoCl2 PMID:18394190; null, systematic mutation set PMID:21212869
- HCR1: null, classical genetics, medium sensitivity to CoCl2 PMID:18394190
- RPB9: null, classical genetics, low sensitivity to CoCl2 PMID:18394190
- VPS45: null, classical genetics, medium sensitivity to CoCl2 PMID:18394190
- ZRC1: null, systematic mutation set PMID:21212869
- VPH1: null, classical genetics, low sensitivity to CoCl2 PMID:18394190; null, systematic mutation set PMID:21212869
- CCS1: null, classical genetics, low sensitivity to CoCl2 PMID:18394190
- DOA4: null, classical genetics, medium sensitivity to CoCl2 PMID:18394190; null, systematic mutation set PMID:21212869
- CTK3: null, classical genetics, low sensitivity to CoCl2 PMID:18394190
- NPL3: null, classical genetics, low sensitivity to CoCl2 PMID:18394190
- GEF1: null, systematic mutation set PMID:21212869
- VMA4 (H(+)-transporting V1 sector ATPase subunit E): null, classical genetics, medium sensitivity to CoCl2 PMID:18394190
- FAB1: null, systematic mutation set PMID:21212869
- SNF12: null, classical genetics, medium sensitivity to CoCl2 PMID:18394190; null, systematic mutation set PMID:21212869
- GYP1: null, systematic mutation set PMID:21212869
- STE24: null, classical genetics, low sensitivity to CoCl2 PMID:18394190
- ERG6: null, classical genetics, low sensitivity to CoCl2 PMID:18394190
- TOP1: null, systematic mutation set PMID:21212869
- SIN3: null, classical genetics, low sensitivity to CoCl2 PMID:18394190
- GCN5: null, classical genetics, medium sensitivity to CoCl2 PMID:18394190
- CLC1: null, classical genetics, low sensitivity to CoCl2 PMID:18394190
- VPS20: null, classical genetics, medium sensitivity to CoCl2 PMID:18394190
- HOM6: null, classical genetics, low sensitivity to CoCl2 PMID:18394190
- PAT1: null, classical genetics, low sensitivity to CoCl2 PMID:18394190
- THP1: null, classical genetics, low sensitivity to CoCl2 PMID:18394190
- FRE1: null, systematic mutation set PMID:21212869
- VMA8: null, classical genetics, medium sensitivity to CoCl2 PMID:18394190; null, systematic mutation set PMID:21212869
- APQ12: null, systematic mutation set PMID:21212869
- PPQ1: null, classical genetics, low sensitivity to CoCl2 PMID:18394190
- VPS25: null, classical genetics, low sensitivity to CoCl2 PMID:18394190
- YOR331C: null, systematic mutation set PMID:21212869
- ARP8: null, classical genetics, low sensitivity to CoCl2 PMID:18394190
- MGA2: null, classical genetics, medium sensitivity to CoCl2 PMID:18394190
- YPT7: null, systematic mutation set PMID:21212869
- NHX1: null, systematic mutation set PMID:21212869
- ZAP1: null, classical genetics, low sensitivity to CoCl2 PMID:18394190
- SNF7: null, classical genetics, medium sensitivity to CoCl2 PMID:18394190
- YKL169C: null, systematic mutation set PMID:21212869
- DID2: null, classical genetics, medium sensitivity to CoCl2 PMID:18394190
- SNF8: null, classical genetics, low sensitivity to CoCl2 PMID:18394190
- ARL1: null, systematic mutation set PMID:21212869
- SND3: null, classical genetics, low sensitivity to CoCl2 PMID:18394190; null, systematic mutation set PMID:21212869
- VPS3: null, systematic mutation set PMID:21212869
- VPS54: null, classical genetics, medium sensitivity to CoCl2 PMID:18394190
- MNR2: null, classical genetics PMID:19720860
- CTR1: null, classical genetics, low sensitivity to CoCl2 PMID:18394190
- MMS22: null, classical genetics, medium sensitivity to CoCl2 PMID:18394190
- VPS36: null, classical genetics, low sensitivity to CoCl2 PMID:18394190
- ARE1: null, classical genetics, low sensitivity to CoCl2 PMID:18394190
- MCH5 (riboflavin transporter): null, systematic mutation set PMID:21212869
- TED1: null, classical genetics, low sensitivity to CoCl2 PMID:18394190
- VPS52: null, systematic mutation set PMID:21212869
- MRPL36: null, systematic mutation set PMID:21212869
- YDR271C: null, systematic mutation set PMID:21212869
- PHO86: null, classical genetics, low sensitivity to CoCl2 PMID:18394190; null, systematic mutation set PMID:21212869
- WHI3: null, classical genetics, low sensitivity to CoCl2 PMID:18394190
- BUB3: null, classical genetics, low sensitivity to CoCl2 PMID:18394190
- MON1: null, systematic mutation set PMID:21212869
- TLG2: null, classical genetics, low sensitivity to CoCl2 PMID:18394190; null, systematic mutation set PMID:21212869
- PRS3: null, classical genetics, low sensitivity to CoCl2 PMID:18394190
- YCK3: null, classical genetics, low sensitivity to CoCl2 PMID:18394190
- ERG2: null, classical genetics, low sensitivity to CoCl2 PMID:18394190
- DFG5: null, classical genetics, low sensitivity to CoCl2 PMID:18394190
- VPS28: null, classical genetics, low sensitivity to CoCl2 PMID:18394190
- DBF2: null, classical genetics, medium sensitivity to CoCl2 PMID:18394190; null, systematic mutation set PMID:21212869
- PEP12: null, classical genetics, medium sensitivity to CoCl2 PMID:18394190; null, systematic mutation set PMID:21212869
- CCC2 (Cu(2+)-transporting P-type ATPase CCC2): null, classical genetics, medium sensitivity to CoCl2 PMID:18394190; null, systematic mutation set PMID:21212869
- COG6: null, systematic mutation set PMID:21212869
- VMA21: null, classical genetics, medium sensitivity to CoCl2 PMID:18394190
- FET3: null, classical genetics, medium sensitivity to CoCl2 PMID:18394190; null, systematic mutation set PMID:21212869
- RPL14A: null, classical genetics, medium sensitivity to CoCl2 PMID:18394190; null, systematic mutation set PMID:21212869
- VPS51 (Vps51p): null, systematic mutation set PMID:21212869
- MDM10: null, systematic mutation set PMID:21212869
- XRN1: null, classical genetics, medium sensitivity to CoCl2 PMID:18394190; null, systematic mutation set PMID:21212869
- PTC1: null, classical genetics, medium sensitivity to CoCl2 PMID:18394190; null, systematic mutation set PMID:21212869
- VMA1: null, classical genetics, high sensitivity to CoCl2 PMID:18394190; null, systematic mutation set PMID:21212869
- SWI6: null, classical genetics, medium sensitivity to CoCl2 PMID:18394190
